HIGD1C (Homo sapiens): relations recorded in curated interaction databases

HIGD1C interacts with APOC1 (IntAct/BioGRID) [PMID 32296183]; CIDEB (IntAct/BioGRID) [PMID 32296183]; CYB5R1 (IntAct/BioGRID) [PMID 32296183]; DDRGK1 (BioGRID) [PMID 32807901]; FARS2 (IntAct/BioGRID) [PMID 32296183]; GAD2 (IntAct/BioGRID) [PMID 32296183]; HDAC1 (IntAct/BioGRID) [PMID 31980649]; MTERF3 (IntAct/BioGRID) [PMID 32296183]; NTAQ1 (IntAct/BioGRID) [PMID 32296183]; PAK1 (IntAct/BioGRID) [PMID 31980649]; PBX3 (IntAct/BioGRID) [PMID 32296183]; PRKAR1A (IntAct/BioGRID) [PMID 31980649]; RBFA (IntAct/BioGRID) [PMID 32296183]; SYT16 (IntAct/BioGRID) [PMID 32296183]; TCEA2 (IntAct/BioGRID) [PMID 32296183]; TMEM14B (IntAct/BioGRID) [PMID 32296183]; TMEM31 (BioGRID) [PMID 32296183].